Organism: Arabidopsis thaliana
Source: Plant Cistrome DAP-seq (O'Malley et al. 2016)
Assay: DAP-seq on PCR-amplified, unmethylated leaf genomic DNA
Peaks: 5263
Target rule: peak summit from 1,000 bp upstream to 200 bp downstream of the gene start

Genes with a peak near their start (1509):
4CL1, 4CL2, AAE18, AAPT1, AARE, ABA4, ABCB28, ABCC11, ABCG10, ABCG16, ABCG2, ABCG20, ABCG23, ABCG26, ABCG34, ABCI12, ABCI19, ACA2, ACD32.1, ACLA-1, ACLB-1, ACR8, ADK1, ADR1, ADT1,
ADT4, ADT5, ADT6, AE7, AER, AGD6, AGL52, AGL94, AGO4, AGP11, AGP19, AGP9, AGT2, AHP3, AKN2, AKR2B, ALDH10A9, ALDH2B7, ALDH3F1, ALDH3H1, ALDH3I1, ANK1, APG1, APPR6, APR1,
APX1, AR192, ARAC5, ARP8, ARR3, ASP4, AT-HSFA7B, AT1G01115, AT1G01225, AT1G01230, AT1G01250, AT1G01570, AT1G02110, AT1G02420, AT1G02952, AT1G03390, AT1G03520, AT1G03820, AT1G04140, AT1G04171, AT1G04300, AT1G04840, AT1G04985, AT1G05070, AT1G05270,
AT1G05330, AT1G05450, AT1G06000, AT1G06010, AT1G06265, AT1G06340, AT1G06470, AT1G06480, AT1G06500, AT1G07220, AT1G07760, AT1G07795, AT1G07885, AT1G08050, AT1G08760, AT1G09170, AT1G09320, AT1G10350, AT1G10750, AT1G10900, AT1G11145, AT1G11360, AT1G11785, AT1G11850, AT1G11860,
AT1G12000, AT1G12411, AT1G12440, AT1G13635, AT1G14010, AT1G14020, AT1G14170, AT1G14225, AT1G14230, AT1G14430, AT1G14950, AT1G15270, AT1G15280, AT1G15600, AT1G15770, AT1G16180, AT1G16210, AT1G16350, AT1G16515, AT1G16520, AT1G16560, AT1G17960, AT1G17970, AT1G18320, AT1G18735,
AT1G19190, AT1G19660, AT1G19970, AT1G19980, AT1G20220, AT1G20290, AT1G20370, AT1G21420, AT1G21470, AT1G21530, AT1G21540, AT1G21590, AT1G22290, AT1G22410, AT1G22470, AT1G23250, AT1G23330, AT1G23390, AT1G23460, AT1G23560, AT1G23710, AT1G23980, AT1G24140, AT1G24320, AT1G24330,
AT1G24388, AT1G24575, AT1G24735, AT1G25422, AT1G25570, AT1G26160, AT1G26208, AT1G26218, AT1G26500, AT1G26761, AT1G26815, AT1G27580, AT1G27590, AT1G27900, AT1G28400, AT1G28680, AT1G28815, AT1G28980, AT1G28990, AT1G29070, AT1G29370, AT1G29380, AT1G29500, AT1G29520, AT1G29785,
AT1G29790, AT1G29880, AT1G30130, AT1G30730, AT1G30750, AT1G30780, AT1G31935, AT1G32172, AT1G33709, AT1G33710, AT1G33925, AT1G34047, AT1G34220, AT1G34350, AT1G35180, AT1G35181, AT1G35250, AT1G35516, AT1G35830, AT1G44080, AT1G44191, AT1G44780, AT1G44920, AT1G44970, AT1G44990,
AT1G46554, AT1G47280, AT1G47970, AT1G48570, AT1G48740, AT1G48830, AT1G48840, AT1G48860, AT1G48990, AT1G49450, AT1G49490, AT1G50140, AT1G50270, AT1G50691, AT1G50740, AT1G50950, AT1G50954, AT1G51650, AT1G52490, AT1G52820, AT1G53265, AT1G53340, AT1G53345, AT1G53801, AT1G54540,
AT1G55210, AT1G56020, AT1G56040, AT1G56050, AT1G56060, AT1G56320, AT1G58170, AT1G58230, AT1G58242, AT1G58420, AT1G59453, AT1G59790, AT1G60400, AT1G60783, AT1G61667, AT1G61670, AT1G61795, AT1G62190, AT1G62770, AT1G63010, AT1G63080, AT1G63100, AT1G63140, AT1G64510, AT1G64600,
AT1G64610, AT1G65090, AT1G65870, AT1G66045, AT1G66100, AT1G66110, AT1G66530, AT1G66650, AT1G66810, AT1G67050, AT1G67328, AT1G67365, AT1G67635, AT1G67700, AT1G68270, AT1G68850, AT1G68860, AT1G69170, AT1G69190, AT1G69350, AT1G69420, AT1G69630, AT1G71015, AT1G71360, AT1G71780,
AT1G71970, AT1G72230, AT1G72240, AT1G72700, AT1G72950, AT1G73240, AT1G73655, AT1G74300, AT1G74360, AT1G74790, AT1G75150, AT1G75160, AT1G75180, AT1G75190, AT1G75370, AT1G75400, AT1G75760, AT1G75800, AT1G76065, AT1G76070, AT1G76550, AT1G76610, AT1G77370, AT1G77520, AT1G77620,
AT1G77660, AT1G77682, AT1G77855, AT1G78110, AT1G78420, AT1G78550, AT1G80360, AT1G80520, AT2G01010, AT2G01023, AT2G01600, AT2G03821, AT2G05420, AT2G05752, AT2G05755, AT2G05920, AT2G07190, AT2G07640, AT2G07792, AT2G08986, AT2G09795, AT2G12557, AT2G13125, AT2G14255, AT2G14520,
AT2G14860, AT2G15580, AT2G15640, AT2G16760, AT2G17240, AT2G17340, AT2G17525, AT2G17680, AT2G17710, AT2G17723, AT2G17760, AT2G18917, AT2G19150, AT2G19160, AT2G19960, AT2G20470, AT2G20500, AT2G20921, AT2G21100, AT2G21120, AT2G21340, AT2G21430, AT2G22370, AT2G22510, AT2G22530,
AT2G22750, AT2G22890, AT2G22930, AT2G23120, AT2G23690, AT2G23700, AT2G24310, AT2G24470, AT2G24480, AT2G24681, AT2G24683, AT2G24700, AT2G25355, AT2G25970, AT2G26130, AT2G26600, AT2G26780, AT2G27285, AT2G28060, AT2G28240, AT2G28426, AT2G28770, AT2G28940, AT2G28960, AT2G28970,
AT2G29040, AT2G29210, AT2G29600, AT2G29710, AT2G29970, AT2G30350, AT2G31850, AT2G32090, AT2G32190, AT2G32560, AT2G33255, AT2G33650, AT2G33850, AT2G34355, AT2G34590, AT2G34620, AT2G35040, AT2G35360, AT2G35380, AT2G35580, AT2G35585, AT2G36290, AT2G36295, AT2G36440, AT2G36881,
AT2G37030, AT2G37070, AT2G37500, AT2G37580, AT2G37670, AT2G37680, AT2G37690, AT2G38025, AT2G38030, AT2G38152, AT2G38240, AT2G39110, AT2G40070, AT2G40113, AT2G40520, AT2G40802, AT2G41040, AT2G41170, AT2G41475, AT2G41990, AT2G42760, AT2G43137, AT2G43138, AT2G43160, AT2G43220,
AT2G43260, AT2G43375, AT2G43386, AT2G43390, AT2G43420, AT2G43640, AT2G44130, AT2G44230, AT2G44250, AT2G44430, AT2G44630, AT2G44730, AT2G44820, AT2G44940, AT2G45300, AT2G45750, AT2G45910, AT2G46290, AT2G46300, AT2G46320, AT2G46490, AT2G46850, AT2G47150, AT2G47370, AT2G47380,
AT2G47895, AT2G48030, AT2G48090, AT2G48100, AT2G48130, AT3G01580, AT3G01705, AT3G01880, AT3G01960, AT3G01961, AT3G02190, AT3G02315, AT3G02320, AT3G02360, AT3G02390, AT3G02420, AT3G02670, AT3G02880, AT3G02960, AT3G03700, AT3G03940, AT3G04220, AT3G04360, AT3G04590, AT3G05050,
AT3G05060, AT3G05230, AT3G05600, AT3G05602, AT3G06390, AT3G06670, AT3G07010, AT3G07750, AT3G08630, AT3G08890, AT3G08960, AT3G09320, AT3G09730, AT3G09980, AT3G10590, AT3G11100, AT3G11210, AT3G11285, AT3G11320, AT3G11405, AT3G11490, AT3G11780, AT3G11800, AT3G11810, AT3G12030,
AT3G12540, AT3G12590, AT3G12870, AT3G12880, AT3G13226, AT3G13228, AT3G13590, AT3G13660, AT3G13760, AT3G14100, AT3G14960, AT3G15010, AT3G15070, AT3G15080, AT3G15440, AT3G15450, AT3G15578, AT3G15630, AT3G15750, AT3G15770, AT3G16010, AT3G16710, AT3G17365, AT3G17370, AT3G17380,
AT3G18215, AT3G19000, AT3G19184, AT3G19360, AT3G19460, AT3G20510, AT3G20898, AT3G21330, AT3G21475, AT3G22121, AT3G22540, AT3G22600, AT3G22620, AT3G23460, AT3G23570, AT3G24030, AT3G24230, AT3G24600, AT3G24750, AT3G24840, AT3G25030, AT3G25490, AT3G25640, AT3G25795, AT3G25855,
AT3G25950, AT3G26616, AT3G26750, AT3G26760, AT3G26770, AT3G26855, AT3G26860, AT3G26960, AT3G27200, AT3G27500, AT3G27570, AT3G28460, AT3G28680, AT3G29010, AT3G29034, AT3G29080, AT3G29630, AT3G30222, AT3G30235, AT3G33528, AT3G33530, AT3G41979, AT3G42390, AT3G42550, AT3G43291,
AT3G44230, AT3G44810, AT3G45470, AT3G45490, AT3G45580, AT3G45680, AT3G45840, AT3G45880, AT3G46570, AT3G46650, AT3G46658, AT3G46901, AT3G47342, AT3G47347, AT3G47540, AT3G47610, AT3G48060, AT3G48180, AT3G48840, AT3G48940, AT3G49055, AT3G49320, AT3G49330, AT3G49650, AT3G49840,
AT3G49890, AT3G50190, AT3G50337, AT3G50400, AT3G50682, AT3G50685, AT3G50800, AT3G51230, AT3G51270, AT3G51510, AT3G51560, AT3G51700, AT3G51710, AT3G52470, AT3G53050, AT3G54085, AT3G54250, AT3G54530, AT3G54570, AT3G54680, AT3G54802, AT3G55020, AT3G55573, AT3G55580, AT3G55790,
AT3G55795, AT3G55860, AT3G55870, AT3G56130, AT3G56230, AT3G56250, AT3G56610, AT3G57110, AT3G57840, AT3G58770, AT3G58930, AT3G58950, AT3G58980, AT3G59370, AT3G60560, AT3G60590, AT3G60760, AT3G61400, AT3G61490, AT3G61678, AT3G61680, AT3G61800, AT3G61810, AT3G61980, AT3G62220,
AT3G62580, AT3G62590, AT3G62970, AT3G66652, AT4G01023, AT4G01335, AT4G01355, AT4G01516, AT4G01730, AT4G02655, AT4G02950, AT4G03220, AT4G03405, AT4G03420, AT4G03540, AT4G03630, AT4G04480, AT4G04670, AT4G05040, AT4G05620, AT4G06599, AT4G08210, AT4G09810, AT4G10030, AT4G10430,
AT4G10510, AT4G11020, AT4G11680, AT4G11690, AT4G11745, AT4G12220, AT4G12230, AT4G12270, AT4G12380, AT4G12870, AT4G13230, AT4G13860, AT4G14190, AT4G14746, AT4G15545, AT4G15820, AT4G15960, AT4G15970, AT4G15990, AT4G16610, AT4G17280, AT4G17480, AT4G19370, AT4G19645, AT4G19920,
AT4G20430, AT4G21215, AT4G21323, AT4G21630, AT4G21902, AT4G21926, AT4G22490, AT4G22753, AT4G22870, AT4G23500, AT4G23885, AT4G24070, AT4G24130, AT4G24140, AT4G24810, AT4G24975, AT4G25030, AT4G25320, AT4G25635, AT4G25707, AT4G26370, AT4G26375, AT4G26380, AT4G26483, AT4G26580,
AT4G26582, AT4G26790, AT4G26880, AT4G26980, AT4G27130, AT4G27190, AT4G27560, AT4G27570, AT4G28230, AT4G28290, AT4G28450, AT4G28460, AT4G28770, AT4G28775, AT4G28800, AT4G29030, AT4G29690, AT4G29970, AT4G30470, AT4G31136, AT4G31140, AT4G32120, AT4G32140, AT4G32272, AT4G32430,
AT4G33160, AT4G33467, AT4G33565, AT4G33740, AT4G34550, AT4G34800, AT4G34881, AT4G35030, AT4G35170, AT4G35220, AT4G35880, AT4G35980, AT4G36440, AT4G36610, AT4G37420, AT4G37710, AT4G38030, AT4G38040, AT4G38080, AT4G38215, AT4G38670, AT4G39320, AT4G39580, AT4G39756, AT4G39930,
AT4G39970, AT4G40045, AT4G40085, AT5G01020, AT5G01160, AT5G01880, AT5G01910, AT5G02160, AT5G02540, AT5G02580, AT5G02615, AT5G02990, AT5G03250, AT5G03445, AT5G03944, AT5G05640, AT5G05985, AT5G07475, AT5G07570, AT5G07600, AT5G07820, AT5G07950, AT5G08480, AT5G08560, AT5G08565,
AT5G09480, AT5G09655, AT5G09910, AT5G10160, AT5G10340, AT5G10350, AT5G10525, AT5G10980, AT5G11020, AT5G11600, AT5G11650, AT5G13260, AT5G13900, AT5G14035, AT5G14150, AT5G14160, AT5G14360, AT5G14470, AT5G14520, AT5G14980, AT5G14990, AT5G15180, AT5G15200, AT5G15300, AT5G15390,
AT5G15520, AT5G15790, AT5G15820, AT5G16040, AT5G16250, AT5G16330, AT5G16740, AT5G16920, AT5G17000, AT5G17090, AT5G17160, AT5G19060, AT5G19485, AT5G19570, AT5G19580, AT5G19840, AT5G20120, AT5G20500, AT5G22070, AT5G22450, AT5G22700, AT5G23170, AT5G23240, AT5G23330, AT5G23520,
AT5G23575, AT5G23750, AT5G23760, AT5G23890, AT5G24430, AT5G24610, AT5G24760, AT5G25080, AT5G26262, AT5G26600, AT5G26670, AT5G26731, AT5G26960, AT5G27470, AT5G27967, AT5G27980, AT5G28060, AT5G28500, AT5G29054, AT5G30490, AT5G33421, AT5G34780, AT5G34828, AT5G35290, AT5G35300,
AT5G35450, AT5G35480, AT5G36230, AT5G36260, AT5G36920, AT5G37690, AT5G38310, AT5G38320, AT5G38790, AT5G40000, AT5G40275, AT5G40510, AT5G40847, AT5G41270, AT5G41675, AT5G42060, AT5G42232, AT5G42310, AT5G42405, AT5G42740, AT5G43100, AT5G43190, AT5G43403, AT5G43450, AT5G43455,
AT5G43460, AT5G43930, AT5G44600, AT5G44910, AT5G45470, AT5G45475, AT5G45910, AT5G45920, AT5G46115, AT5G47250, AT5G47260, AT5G47400, AT5G47635, AT5G47700, AT5G47710, AT5G47800, AT5G48500, AT5G48710, AT5G48790, AT5G50420, AT5G51380, AT5G51530, AT5G51580, AT5G51770, AT5G51780,
AT5G51910, AT5G51950, AT5G52130, AT5G52355, AT5G53150, AT5G53240, AT5G53320, AT5G53330, AT5G53380, AT5G53710, AT5G53720, AT5G53730, AT5G53990, AT5G54020, AT5G54145, AT5G54360, AT5G54720, AT5G55010, AT5G55125, AT5G55320, AT5G55340, AT5G55680, AT5G55750, AT5G55840, AT5G55860,
AT5G55970, AT5G55980, AT5G56610, AT5G56770, AT5G56820, AT5G56840, AT5G57535, AT5G58100, AT5G58400, AT5G58540, AT5G58640, AT5G59140, AT5G60060, AT5G60580, AT5G60710, AT5G61100, AT5G61190, AT5G61835, AT5G61865, AT5G62210, AT5G62580, AT5G62865, AT5G63040, AT5G63480, AT5G64090,
AT5G65170, AT5G65575, AT5G65580, AT5G65660, AT5G66090, AT5G66580, AT5G66600, AT5G66830, ATERDJ3A, ATG12A, ATGA2OX1, ATH13, ATKDSA2, ATL8, ATN1, ATR2, AUG5, AUR2, B120, BAS, BASS2, BCAT-1, BCCP2, BCE2, BGLU17,
BGLU36, bHLH38, BIO1, BLT, BOB1, BPC6, BPS2, BTI3, BZIP17, bZIP3, bZIP6, C4H, CAB1, CAC2, CAC3, CAD5, CalS7, CAM5, CASP5, CAT2, CB5-B, CBR, CCD1, CCH, CCoAOMT1,
CDKD1;1, CEL5, CEP3, CER1, CER10, CH1, CHC1, CHR11, chx28, cICDH, CID3, CINV1, CIPK18, CIPK2, CIPK8, CKB2, CKS1, CLPB4, CLPP4, CM1, COL2, COP9, CP12-3, cpHsc70-2, CPK30,
CPK33, CPK34, Cpn60beta3, cPT5, CRK12, CRK36, CRLK1, CSA1, CSLB01, CXE12, CYCP4;2, CYCP4;3, CYP704B1, CYP705A1, CYP705A6, CYP710A2, CYP71A28, CYP77A9, CYP81D7, CYP82F1, CYP86A2, CYP86A4, CYP86A8, CYP96A4, CYP98A3,
CYSC1, DAW1, DCP5-L, DDL, DET1, DFB, DFR, DGAT3, DHAR1, DHNAT1, DHS1, DJ1F, DML2, DOX1, DRL1, DRT101, DSPTP1, DUF4, ECS1, EDA4, EDS1, EHB1, EIF4G, EMB1080, EMB1135,
EMB1144, EMB2024, EMB2107, EMB3119, ENODL14, ERA1, ERD2B, ERF1-3, ERF71, ESE2, ESP, ETFQO, EXL4, EXO70D3, EXO70G2, EXO70H2, EXPA17, F3H, F8H, FAB1D, FAF2, FAR4, FdC1, FER, FHL,
FLA1, FLN2, FLS3, FMO GS-OX1, FNR2, FOP1, FRK1, FTSH1, GA2OX6, GASA1, GATL10, GATL5, GAUT2, GC1, GCL2, GDU3, GEA6, GL2, GLB1, GLN1.3, GNA1, GolS10, GPAT4, GPAT5, GPAT7,
GPDHC1, GPK1, GRF12, GRP18, GRP20, GRX480, GRXC1, GSH2, GSTU20, GUN1, GUT2, GXM2, HAK5, HAT2, HB-8, HCD1, HCS1, HCT, HHP1, HK2, HMA1, HMGB3, HOL2, HOS10, HSL2,
HTA12, HTH, IAA15, IBH1, IGMT5, ILP1, ILR2, IPK1, IQD13, iqd17, IRX1, ISA3, JAZ10, JMJ18, KAB1, KAO2, KAS III, KAT5, KCR1, KCS1, KCS10, KCS13, KCS16, KCS6, KNAT7,
KPHMT1, KUP6, LAC12, LAC13, LACS2, LACS3, LAP3, LAP5, LBD11, LBD38, LCBK2, LCR12, LCR29, LCR61, LCR62, LCR80, LIP1, LLG3, LON1, LPP3, LPR1, LpxK, LTA2, LUL2, LYM3,
LysoPL2, MAM1, MAN7, MAPKKK18, MAPR3, MAT3, MBR1, MEE3, MEE32, MEMB11, MFP2, MIOX1, MIPS3, MIR156h, MIR159a, MIR166b, MIR167d, MIR171b, MIR171c, MIR2111a, MIR396b, MIR413, MIR779, MIR835, MIR838,
MIR864, MIR866, MIR869, MIRO3, MLO11, MMH-1, MS2, MSD1, MSL5, MTHFR1, MTHFR2, MTPB1, MUB4, MUB6, MUR1, MYB111, MYB3, MYB33, MYB4, MYB6, MYB67, MYB80, MYB84, NAC010, NAC057,
NAC058, NAC096, NAP12, NAPRT1, NEK5, NF-YC1, NF-YC10, NF-YC4, NF-YC9, NFD4, NFXL1, NHO1, NIMIN-3, NP3, NPGR2, NRT2.3, NRT2.6, NRT2.7, NS1, NTL, NTMC2T5.2, NUDT11, NUDT16, NUDT17, OASA1,
OEP16-3, OFP17, OFP18, OFP5, OLEO3, OPT9, ORC1B, P40, PAG1, PAL1, PAL2, PAL4, PAO4, PAP25, PAP29, PAS1, PAS2, PBG1, PBRP, PCS2, PD1, PDH-E1 BETA, PDIL5-1, PDLP4, PEX3-1,
PHB5, PHOS32, PHT2;1, PKP-ALPHA, PKp3, PLP8, PMEPCRF, PMP22, Pnsl5, PP2-A4, PRA1.A2, PRA1.G2, PRAF1, PRMT3, PRORP3, PRP2, PRP39-2, PRP40C, PRX52, PSBP-1, PSD3, PSF2, PSK4, PSRP6, PTAC18,
PUM19, PUP3, PUP8, PYR6, QWRF8, RABA2D, RABE1c, RAD52-2, RALF1, RALFL24, RAN4, RANGAP1, RARE1, RbcX2, RCI2B, RECQSIM, REV3, RGP4, RGS1, RGTA1, RHA1, RHS8, RIN4, RKL1, RL6,
RLP36, RNR2A, ROP1, ROP2, ROPGEF6, RPN10, RPT3, RR14, RS40, RTFL15, RUL1, RUS6, RWA4, RWP1, SAD2, SAM-2, SAM1, SAR1, SAUR21, scpl10, scpl20, scpl25, scpl5, SCRL5, SDG25,
SDR5, SEN1, SESA1, SEX4, SFGH, SGR2, SHN1, SHS1, SIP1A, SK42, SKIP3, sks8, SLT1, SMO2-1, SMT2, SNAP33, SNOR108, SNX2b, SP1L5, SPL7, SPP1, SPPL1, STN8, STP12, SUS2,
SUT4, SUVR1, SYP61, SYP73, TBL20, TBL33, TBL42, TDP1, TED6, TET3, Tic20-IV, TIL1, TLP1, TOM40, TOP1ALPHA, TOPP1, TPR4, TPR8, TPS4, TPX1, TRA2, TRM14, TRM31, TRP1, TRX1,
TSBtype2, TSK, TT12, TT2, TT4, TTG2, UBC30, UBQ3, UBQ9, UGT73B4, UGT84A4, UGT84B2, UGT85A5, UGT88A1, ULI3, UMAMIT35, UMAMIT36, UMAMIT37, UMAMIT45, UNE7, UPM1, UTR5, UVH6, UVR3, UXS1,
UXS3, UXS6, VAMP725, VPS45, VPS60.1, WAK4, WAKL6, WIN2, WLIM2b, WPP1, WRKY15, WRKY24, WRKY43, WRKY45, WRKY56, WRKY62, WRKY66, WRKY68, WRKY74, XBAT33, XEG113, XTH11, XTH12, XTH25, XTH32,
YLS2, YLS5, YSL2, YSL5, YUC11, ZAR1, ZAT6, ZF3, ZFP8

Regulon: MYB107 binding targets
Family: MYB
Product: myb domain protein 107
GEO sample: GSM1925420
